Organism: Xenopus laevis
Source: Alliance of Genome Resources disease annotations
Evidence codes: IEA electronic annotation

Associated genes (3):
- cd40lg.L (CD40 ligand (TNF superfamily, member 5, hyper-IgM syndrome) L homeolog): implicated via orthology, IEA based on CD40LG (Hsa)
- cd40lg.S (CD40 ligand (TNF superfamily, member 5, hyper-IgM syndrome) S homeolog): implicated via orthology, IEA based on CD40LG (Hsa)
- ung.L (uracil DNA glycosylase L homeolog): implicated via orthology, IEA based on UNG (Hsa)

Further genes annotated to more specific terms (22):
- mvk.L (mevalonate kinase L homeolog)
- ikbkg.L (inhibitor of nuclear factor kappa B kinase subunit gamma L homeolog)
- il6r.L (interleukin 6 receptor L homeolog)
- dock8.L (dedicator of cytokinesis 8 L homeolog)
- cd40.L (CD40 molecule, TNF receptor superfamily member 5 L homeolog)
- ctla4.L (cytotoxic T-lymphocyte associated protein 4 L homeolog)
- stat3.L (signal transducer and activator of transcription 3 gene 1 L homeolog)
- ctla4.S (cytotoxic T-lymphocyte associated protein 4 S homeolog)
- il4r.S (interleukin 4 receptor S homeolog)
- il6st.S (interleukin 6 cytokine family signal transducer S homeolog)
- cd40.S (CD40 molecule, TNF receptor superfamily member 5 S homeolog)
- ifng.S (interferon gamma S homeolog)
- il6st.L (interleukin 6 cytokine family signal transducer L homeolog)
- tyk2.L (tyrosine kinase 2 L homeolog)
- ifng.L (interferon gamma L homeolog)
- znf341.L (zinc finger protein 341 L homeolog)
- il6r.S (interleukin 6 receptor S homeolog)
- stat6.L (signal transducer and activator of transcription 6 L homeolog)
- aicda.L (activation-induced cytidine deaminase L homeolog)
- aicda.S (activation-induced cytidine deaminase S homeolog)
- stat6.S (signal transducer and activator of transcription 6 S homeolog)
- il4r.L (interleukin 4 receptor L homeolog)

Disease: dysgammaglobulinemia
A selective immunoglobulin deficiency disease that is caused by a reduction in some types of gamma globulins.
Identifier: DOID:11702
Synonyms: dysgammaglobulinemias
Parent terms: is a selective immunoglobulin deficiency disease; is a blood protein disease
Child terms with annotated genes: immunoglobulin alpha deficiency (2); selective IgG deficiency disease (2); hyperimmunoglobulin syndrome (21)
